mmu-miR-200c-3p
Mus musculus, Enrichr library miRTarBase 2017

Set type: experimentally supported targets of a microRNA
Resource: http://mirtarbase.mbc.nctu.edu.tw/

Genes (28):
- Bri3bp (Bri3 binding protein)
- COMMD3-BMI1
- Cradd (CASP2 and RIPK1 domain containing adaptor with death domain)
- Flt1 (FMS-like tyrosine kinase 1)
- H1f3 (H1.3 linker histone, cluster member)
- Ikzf5 (IKAROS family zinc finger 5)
- Jun (Jun proto-oncogene, AP-1 transcription factor subunit)
- Map2 (microtubule-associated protein 2)
- Mapk14 (mitogen-activated protein kinase 14)
- Mgat3 (mannoside acetylglucosaminyltransferase 3)
- Mphosph9 (M-phase phosphoprotein 9)
- Mtf2 (metal response element binding transcription factor 2)
- Nog (noggin)
- Ogfod1 (2-oxoglutarate and iron-dependent oxygenase domain containing 1)
- Pkib (protein kinase inhibitor beta, cAMP dependent, testis specific)
- Plxnc1 (plexin C1)
- Rassf10 (Ras association (RalGDS/AF-6) domain family (N-terminal) member 10)
- Rdh10 (retinol dehydrogenase 10 (all-trans))
- Reln (reelin)
- Rnf166 (ring finger protein 166)
- Senp5 (SUMO/sentrin specific peptidase 5)
- Sh2d4a (SH2 domain containing 4A)
- Sox2 (SRY (sex determining region Y)-box 2)
- St3gal2 (ST3 beta-galactoside alpha-2,3-sialyltransferase 2)
- Vim (vimentin)
- Zeb1 (zinc finger E-box binding homeobox 1)
- Zeb2 (zinc finger E-box binding homeobox 2)
- Zfpm2 (zinc finger protein, multitype 2)
